Term: ICD10:K9
Species: Homo sapiens
Database: DISEASES (Jensen lab), knowledge channel; confidence from 1 to 5

Genes annotated directly (2):
- HLA-DQA1 (major histocompatibility complex, class II, DQ alpha 1): confidence 5, MedlinePlus
- HLA-DQB1 (major histocompatibility complex, class II, DQ beta 1): confidence 5, MedlinePlus
